rRNA processing
Escherichia coli K-12, Gene Ontology annotations

Any process involved in the conversion of a primary ribosomal RNA (rRNA) transcript into one or more mature rRNA molecules.

Identifier: GO:0006364
Parent terms: is a RNA processing; is a rRNA metabolic process; part of ribosome biogenesis
Child terms with annotated genes: rRNA modification (33); maturation of LSU-rRNA (1); maturation of 5S rRNA (1); rRNA 5'-end processing (3); maturation of SSU-rRNA (8); rRNA 3'-end processing (2)
Aspect: biological process
Evidence codes: IBA biological aspect of ancestor; IEA electronic annotation; IMP mutant phenotype

Genes annotated directly (10):
- rlmB (23S rRNA 2'-O-ribose G2251 methyltransferase): involved in, IMP PMID:11698387; IEA
- rlmE (23S rRNA 2'-O-ribose U2552 methyltransferase): involved in, IMP PMID:10748051; IEA
- rlmM (23S rRNA 2'-O-ribose C2498 methyltransferase): involved in, IMP PMID:19400805; IBA; IEA
- rluA (23S rRNA pseudouridine(746) and tRNA pseudouridine(32) synthase): acts upstream of or within, IMP PMID:10383384
- rnc (RNase III): involved in, IMP PMID:6364133; IEA
- rne (ribonuclease E): involved in, IBA; IEA
- rng (RNase G): acts upstream of or within, IMP PMID:10362534 | involved in, IBA
- rsmA (16S rRNA (A(1518)/A(1519))-N(6)-dimethyltransferase): acts upstream of or within, IMP PMID:18990185 | involved in, IEA
- rsmI (16S rRNA 2'-O-ribose C1402 methyltransferase): involved in, IMP PMID:19965768; IBA
- ybeY (endoribonuclease YbeY): involved in, IMP PMID:20807199; IEA

Genes annotated directly: involved in, IEA (11):
rbfA rimM rlmF rlmH rlmN rluE rsmB rsmC rsmE rsmG yqgF

Further genes annotated to more specific terms (25):
rlhA, rph, rlmC, rlmG, RdsA, rnm, rlmD, rimJ, rsmD, rluB, rluD, rluC, tmcA, rlmA, rlmJ, rsmJ, rsmH, rlmI, rnt, yhbY, rlmL, rsuA, rsmF, truC, rluF
